Organism: Homo sapiens
Source: miEAA, miRBase Cluster precursor

microRNAs (3):
- hsa-mir-199a-2
- hsa-mir-214
- hsa-mir-3120

microRNA set: chr1 172138798 172144644
